# GOBP_DETECTION_OF_CHEMICAL_STIMULUS_INVOLVED_IN_SENSORY_PERCEPTION_OF_TASTE

Organism: Homo sapiens
Source: MSigDB 2026.2.Hs, GO biological process

detection of chemical stimulus involved in sensory perception of taste

Members (43):
- AZGP1 (alpha-2-glycoprotein 1, zinc-binding)
- CA6 (carbonic anhydrase 6)
- CST1 (cystatin SN)
- CST2 (cystatin SA)
- CST4 (cystatin S)
- FFAR4 (free fatty acid receptor 4)
- GNAT1 (G protein subunit alpha transducin 1)
- GNAT2 (G protein subunit alpha transducin 2)
- LPO (lactoperoxidase)
- PIGR (polymeric immunoglobulin receptor)
- PIP (prolactin induced protein)
- PKD1L3 (polycystin 1 like 3, transient receptor potential channel interacting)
- PKD2L1 (polycystin 2 like 1, transient receptor potential cation channel)
- PLCB2 (phospholipase C beta 2)
- RTP1 (receptor transporter protein 1)
- RTP2 (receptor transporter protein 2)
- RTP3 (receptor transporter protein 3)
- RTP4 (receptor transporter protein 4)
- RTP5 (receptor transporter protein 5 (putative))
- TAS1R1 (taste 1 receptor member 1)
- TAS1R2 (taste 1 receptor member 2)
- TAS1R3 (taste 1 receptor member 3)
- TAS2R1 (taste 2 receptor member 1)
- TAS2R10 (taste 2 receptor member 10)
- TAS2R13 (taste 2 receptor member 13)
- TAS2R14 (taste 2 receptor member 14)
- TAS2R16 (taste 2 receptor member 16)
- TAS2R2 (taste 2 receptor member 2 (gene/pseudogene))
- TAS2R20 (taste 2 receptor member 20)
- TAS2R3 (taste 2 receptor member 3)
- TAS2R30 (taste 2 receptor member 30)
- TAS2R31 (taste 2 receptor member 31)
- TAS2R38 (taste 2 receptor member 38)
- TAS2R39 (taste 2 receptor member 39)
- TAS2R4 (taste 2 receptor member 4)
- TAS2R40 (taste 2 receptor member 40)
- TAS2R43 (taste 2 receptor member 43)
- TAS2R46 (taste 2 receptor member 46)
- TAS2R5 (taste 2 receptor member 5)
- TAS2R50 (taste 2 receptor member 50)
- TAS2R7 (taste 2 receptor member 7)
- TAS2R8 (taste 2 receptor member 8)
- TAS2R9 (taste 2 receptor member 9)

Exact source: GO:0050912
